# GDP-D-glucose phosphorylase activity

Organism: Homo sapiens
Source: Gene Ontology annotations
Aspect: molecular function
Evidence codes: IBA biological aspect of ancestor; IDA direct assay; IEA electronic annotation

Catalysis of the reaction: GDP-alpha-D-glucose + phosphate = alpha-D-glucose-1-phosphate + GDP.

Genes annotated directly (1):
- GDPGP1 (GDP-D-glucose phosphorylase 1): enables, IDA PMID:21507950; IEA; IBA

Identifier: GO:0080048
Synonyms: GDP:glucose-1-phosphate guanyltransferase activity; glucose-1-phosphate guanylyltransferase (GDP) activity
Parent terms: is a guanylyltransferase activity
